# HPCAL4

Organism: Homo sapiens
Source: miEAA, NPInter mature

microRNAs (24):
- hsa-miR-335-3p
- hsa-miR-1184
- hsa-miR-504-5p
- hsa-miR-130b-3p
- hsa-miR-4251
- hsa-miR-4297
- hsa-miR-1301-3p
- hsa-miR-151a-3p
- hsa-miR-147a
- hsa-miR-532-3p
- hsa-miR-892c-3p
- hsa-miR-544b
- hsa-miR-1237-3p
- hsa-miR-2861
- hsa-miR-3125
- hsa-miR-9-3p
- hsa-miR-744-3p
- hsa-miR-590-3p
- hsa-miR-452-3p
- hsa-miR-580-3p
- hsa-miR-942-5p
- hsa-miR-1256
- hsa-miR-4676-3p
- hsa-miR-3167
